PMC9574418-mmc6.xlsx-d28 K02 Vs K01 up-ENSEMBL Id
Homo sapiens, Enrichr library Rummagene signatures

Study: PMC9574418
Set type: gene sets mined from supplementary tables of open-access papers
Resource: https://rummagene.com/

Labelled up (30):
- UBA1 (ubiquitin like modifier activating enzyme 1)
- RELN (reelin)
- KMT2C (lysine methyltransferase 2C)
- ZNF486 (zinc finger protein 486)
- LONRF2 (LON peptidase N-terminal domain and ring finger 2)
- ZNF722 (zinc finger protein 722)
- HTATSF1 (HIV-1 Tat specific factor 1)
- KDM3B (lysine demethylase 3B)
- CLCN4 (Cl-/H+ antiporter 4)
- ATRX (ATRX chromatin remodeler)
- AMT (aminomethyltransferase)
- RPS4X (ribosomal protein S4 X-linked)
- ZNF667 (zinc finger protein 667)
- LHX9 (LIM homeobox 9)
- CYREN (cell cycle regulator of NHEJ)
- CFAP65 (cilia and flagella associated protein 65)
- ZNF506 (zinc finger protein 506)
- HSPA1B (heat shock protein family A (Hsp70) member 1B)
- ZNF735 (zinc finger protein 735)
- ZNF471 (zinc finger protein 471)
- PCDHA2 (protocadherin alpha 2)
- PDCD4 (programmed cell death 4)
- ZNF710 (zinc finger protein 710)
- RPAP1 (RNA polymerase II associated protein 1)
- HCN1 (hyperpolarization activated cyclic nucleotide gated potassium channel 1)
- DOCK11 (dedicator of cytokinesis 11)
- HDX (highly divergent homeobox)
- NONO (non-POU domain containing octamer binding)
- ZNF679 (zinc finger protein 679)
- HTR2C (5-hydroxytryptamine receptor 2C)
